sphingolipid metabolic process
Homo sapiens, Harmonizome dataset GO Biological Process Annotations 2023

The chemical reactions and pathways involving sphingolipids, any of a class of lipids containing the long-chain amine diol sphingosine or a closely related base (a sphingoid). (Gene Ontology, GO_0006665)

Link: http://amigo.geneontology.org/amigo/term/GO_0006665
Set type: biological process
Association: gene-biological process associations from curated gene annotations
Measurement: association by literature curation

Genes (95):
- ABCA12 (ATP binding cassette subfamily A member 12)
- ABCA2 (ATP binding cassette subfamily A member 2)
- ACER1 (alkaline ceramidase 1)
- ACER2 (alkaline ceramidase 2)
- ACER3 (alkaline ceramidase 3)
- ALDH3B1 (aldehyde dehydrogenase 3 family member B1)
- ALDH3B2 (aldehyde dehydrogenase 3 family member B2)
- ALOX12B (arachidonate 12-lipoxygenase, 12R type)
- ALOXE3 (arachidonate epidermal lipoxygenase 3)
- ARV1 (ARV1 fatty acid homeostasis modulator)
- ASAH2 (N-acylsphingosine amidohydrolase 2)
- B3GALNT1 (beta-1,3-N-acetylgalactosaminyltransferase 1 (Globoside blood group))
- B4GALNT1 (beta-1,4-N-acetyl-galactosaminyltransferase 1)
- CERK (ceramide kinase)
- CERKL (CERK like autophagy regulator)
- CERS2 (ceramide synthase 2)
- CERS3 (ceramide synthase 3)
- CERS4 (ceramide synthase 4)
- CERS5 (ceramide synthase 5)
- CERS6 (ceramide synthase 6)
- CLN8 (CLN8 transmembrane ER and ERGIC protein)
- CPTP (ceramide-1-phosphate transfer protein)
- CSNK1G2 (casein kinase 1 gamma 2)
- DEGS1 (delta 4-desaturase, sphingolipid 1)
- DEGS2 (delta 4-desaturase, sphingolipid 2)
- ELOVL1 (ELOVL fatty acid elongase 1)
- ELOVL2 (ELOVL fatty acid elongase 2)
- ELOVL3 (ELOVL fatty acid elongase 3)
- ELOVL4 (ELOVL fatty acid elongase 4)
- ELOVL5 (ELOVL fatty acid elongase 5)
- ELOVL6 (ELOVL fatty acid elongase 6)
- ELOVL7 (ELOVL fatty acid elongase 7)
- ENPP2 (ectonucleotide pyrophosphatase/phosphodiesterase 2)
- ENPP7 (ectonucleotide pyrophosphatase/phosphodiesterase 7)
- FA2H (fatty acid 2-hydroxylase)
- FUT3 (fucosyltransferase 3 (Lewis blood group))
- FUT5 (fucosyltransferase 5)
- FUT6 (fucosyltransferase 6)
- FUT7 (fucosyltransferase 7)
- GAL3ST1 (galactose-3-O-sulfotransferase 1)
- GALC (galactosylceramidase)
- GBA2 (glucosylceramidase beta 2)
- GBA3 (glucosylceramidase beta 3 (gene/pseudogene))
- GDF1 (growth differentiation factor 1)
- GLB1 (galactosidase beta 1)
- GLTP (glycolipid transfer protein)
- GM2A (ganglioside GM2 activator)
- HACD1 (3-hydroxyacyl-CoA dehydratase 1)
- HACD2 (3-hydroxyacyl-CoA dehydratase 2)
- HACD3 (3-hydroxyacyl-CoA dehydratase 3)
- HACD4 (3-hydroxyacyl-CoA dehydratase 4)
- KDSR (3-ketodihydrosphingosine reductase)
- NEU2 (neuraminidase 2)
- NEU3 (neuraminidase 3)
- NSMAF (neutral sphingomyelinase activation associated factor)
- ORMDL1 (ORMDL sphingolipid biosynthesis regulator 1)
- ORMDL2 (ORMDL sphingolipid biosynthesis regulator 2)
- ORMDL3 (ORMDL sphingolipid biosynthesis regulator 3)
- PLA2G15 (phospholipase A2 group XV)
- PLPP1 (phospholipid phosphatase 1)
- PLPP2 (phospholipid phosphatase 2)
- PLPP3 (phospholipid phosphatase 3)
- PPM1L (protein phosphatase, Mg2+/Mn2+ dependent 1L)
- PPP2CA (protein phosphatase 2 catalytic subunit alpha)
- PPP2R1A (protein phosphatase 2 scaffold subunit Aalpha)
- PPT1 (palmitoyl-protein thioesterase 1)
- PRKD1 (protein kinase D1)
- PRKD2 (protein kinase D2)
- PRKD3 (protein kinase D3)
- SAMD8 (sterile alpha motif domain containing 8)
- SERINC1 (serine incorporator 1)
- SGMS1 (sphingomyelin synthase 1)
- SGMS2 (sphingomyelin synthase 2)
- SGPL1 (sphingosine-1-phosphate lyase 1)
- SGPP1 (sphingosine-1-phosphate phosphatase 1)
- SGPP2 (sphingosine-1-phosphate phosphatase 2)
- SMPD1 (sphingomyelin phosphodiesterase 1)
- SMPD2 (sphingomyelin phosphodiesterase 2)
- SMPD3 (sphingomyelin phosphodiesterase 3)
- SPHK1 (sphingosine kinase 1)
- SPHK2 (sphingosine kinase 2)
- SPNS2 (SPNS lysolipid transporter 2, sphingosine-1-phosphate)
- SPTLC1 (serine palmitoyltransferase long chain base subunit 1)
- SPTLC2 (serine palmitoyltransferase long chain base subunit 2)
- SPTLC3 (serine palmitoyltransferase long chain base subunit 3)
- SPTSSA (serine palmitoyltransferase small subunit A)
- SPTSSB (serine palmitoyltransferase small subunit B)
- ST6GALNAC3 (ST6 N-acetylgalactosaminide alpha-2,6-sialyltransferase 3)
- ST6GALNAC6 (ST6 N-acetylgalactosaminide alpha-2,6-sialyltransferase 6)
- SUMF1 (sulfatase modifying factor 1)
- TECR (trans-2,3-enoyl-CoA reductase)
- TEX2 (testis expressed 2)
- TM9SF2 (transmembrane 9 superfamily member 2)
- UGCG (UDP-glucose ceramide glucosyltransferase)
- UGT8 (UDP glycosyltransferase 8)
